# Cytosolic isoleucine-aat transfer rnas (TRNA-C-ILE-AAT)

Organism: Drosophila melanogaster
Source: FlyBase gene groups

Members (10):
tRNA:Ile-AAT-1-4, tRNA:Ile-AAT-1-8, tRNA:Ile-AAT-1-2, tRNA:Ile-AAT-1-5, tRNA:Ile-AAT-1-6, tRNA:Ile-AAT-2-1Psi, tRNA:Ile-AAT-1-1, tRNA:Ile-AAT-1-7, tRNA:Ile-AAT-1-3, tRNA:Ile-AAT-1-9

Identifier: FBgg0000431
Parent terms: subgroup of Cytosolic isoleucine transfer rnas (TRNA-C-ILE)
